ZNF430 (zinc finger protein 430)
Homo sapiens, ChEA3, ARCHS4 co-expression library

Content: the 300 genes whose expression follows the factor's most closely across public RNA-seq samples

Co-expressed genes (300):
TCF23 CA5A FAM221A ZBTB8B ZNF713 NPFFR1 U2AF2 KIR3DX1 GANAB NFE2L1 ZNF793 TSLIG3C ATXN7L3 ZNF431 ZBTB8A AP4S1 ZNF674 HCAR1 OLA1P3 BAG6 PPP5D1P PCDHB1 TRAF7 MORN3 HDGF
GNB1 PKD1L2 ZNF774 NACC1 CCDC122 CATSPERG ADGRD2 TAOK2 UPF1 P2RX5-TAX1BP3 PRPF19 HDLBP MPV17L MOGS TMEM266 EIF4G1 HTN1 OR7D2 ZNF506 PCDHA4 PRRC2A CDC42BPB APH1A TRIM73 ZNF99
ARF3 NELFB ZNF891 ZNF716 USP5 LRRC57 PRKCSH TMEM213 RAD23B AKT1 BLTP2 CENPB ASPA GTF2IP7 ZNF829 MGAT4B LRRC59 RPS6KA5 ZNF665 GALR1 ZNF850 HELB ZNF26 SDF4 NUGGC
INPPL1 P4HB ZNF383 GTF2IRD2 NOP9 GABPB2 WTIP SZRD1 SLFN12L CNR2 TLCD2 KIF6 PTPA MTO1 C5AR2 MCF2L2 HNRNPL ATP1A4 BCAS4 IZUMO2 SPATA6L FOXL2NB MINK1 FAM168B RAB35
CHMP4B F2RL3 DVL1 CLUH MOGAT3 SMG5 RAB1B TRIM28 YKT6 CAPNS1 GRINA INTS1 ZNF556 KCTD19 CARM1 ZNF8 LHFPL5 PCDHGA6 ISY1-RAB43 NMNAT1 ACBD7 NUCB1 SCAF1 FLII XKR9
CFAP69 STPG1 TCEANC2 INO80C SLC35E3 PSPN ANKRD52 SLC52A1 EEF2 ZNF626 VARS1 NXNL2 ERF MLEC TMEM105 SEC61A1 FAM228B SLC39A7 ZNF554 ABL1 ASB3 HNRNPA1P54 LASP1 SLC26A8 GNB2
TMEM212 PLXNB2 CYSLTR1 TCAF2 FAM227A LSM14B PRKACA GCN1 USHBP1 ZNF382 ZBTB3 PDCD6IPP2 PPP1R9B DNAJC5 PSMD3 KDM5C NEURL4 HNRNPUL2-BSCL2 SCRIB PGBD4 PKM MRPS17P1 SHISA9 TSPAN10 HINFP
SLC25A16 DMAC2L ATP1A1 CNOT12 ACTN4 ZNF814 LMNB2 ACOT11 MFN2 SLC4A2 PDE4C POU5F2 LZTS2 PBX2 ZNF70 PLCB3 TRAPPC2 RILPL1 TMEM259 RHBG BCL2L15 ZBTB25 ZNF675 OPA3 SND1
PCBD2 HIRA MYO1C CFAP92 GPR82 ZNF512B LAMP1 FBXL19 ATN1 ZC3H7B SBF1 TMC2 NMTRS-TGA3-1 IGHD1-1 IGHD1-14 IGHD1-20 IGHD1-26 IGHD1-7 IGHD1OR15-1A IGHD1OR15-1B IGHD2-21 IGHD4-11 IGHD4-17 IGHD4-23 IGHD4-4
IGHD4OR15-4A IGHD4OR15-4B IGHD5-12 IGHD5-18 IGHD5-24 IGHD5-5 IGHD5OR15-5A IGHD5OR15-5B IGHD6-13 IGHD6-19 IGHD6-25 IGHD6-6 IGHD7-27 IGHVIII-22-2 TRBD1 TRDD1 TRDD2 TRDD3 ELOCP4 TRIM60P10Y HNRNPUL1 CEACAM22P AP1S1 CANT1 GTF3C1
PCDHGA8 WDR1 FAM120A IGHD3OR15-3A IGHD3OR15-3B ZNF598 TMEM63B ZNF101 ACTG1P9 SREBF2 SNRNP70 TSPY21P TPD52L2 ELOCP13 MTFMT EPC1 PXMP4 SH2D3A COX18 KRTAP5-14P SLC9A4 PDE11A CA5B CATIP PES1
FBXO48 WHAMMP3 DAB2IP WDPCP ARFGAP1 BSG MTND3P3 YWHAEP2 EYS TMEM68 ZNF568 ZNF562 SH3BP5L TFE3 YBX1 APP SLC36A2 ZNF320 NDST1 LRRC74B TSPY16P RGPD5 MAZ PDZD7 ZNF273
